GOMF_TRANSCRIPTION_COREPRESSOR_BINDING
Mus musculus, MSigDB 2026.2.Mm, GO molecular function

transcription corepressor binding

Exact source: GO:0001222

Members (62):
- Atxn3 (ataxin 3)
- Bcl6 (B cell leukemia/lymphoma 6)
- Bsn (bassoon)
- Cdc37 (cell division cycle 37)
- Cdc5l (cell division cycle 5-like)
- Cdc5lrt8 (cell division cycle 5 like, retrotransposed 8)
- Cdc5lrt9 (cell division cycle 5 like, retrotransposed 9)
- Cnot2 (CCR4-NOT transcription complex, subunit 2)
- Ctbp1 (C-terminal binding protein 1)
- Ctbp2 (C-terminal binding protein 2)
- Ctnnb1 (catenin beta 1)
- Eed (embryonic ectoderm development)
- Ehmt1 (euchromatic histone methyltransferase 1)
- Ehmt2 (euchromatic histone lysine N-methyltransferase 2)
- Elob (elongin B)
- Elobl (elongin B-like)
- Eloc (elongin C)
- Eno1 (enolase 1, alpha non-neuron)
- Esr1 (estrogen receptor 1 (alpha))
- Ets1 (Ets proto-oncogene 1, transcription factor)
- Ezh2 (enhancer of zeste 2 polycomb repressive complex 2 subunit)
- Fam89b (family with sequence similarity 89, member B)
- Hdac1 (histone deacetylase 1)
- Hdac2 (histone deacetylase 2)
- Hdac3 (histone deacetylase 3)
- Hdac5 (histone deacetylase 5)
- Hdac6 (histone deacetylase 6)
- Hdgf (heparin binding growth factor)
- Hes1 (hes family bHLH transcription factor 1)
- Hif1a (hypoxia inducible factor 1, alpha subunit)
- Hnf4a (hepatic nuclear factor 4, alpha)
- Lcor (ligand dependent nuclear receptor corepressor)
- Lef1 (lymphoid enhancer binding factor 1)
- Mtf2 (metal response element binding transcription factor 2)
- Nek6 (NIMA (never in mitosis gene a)-related expressed kinase 6)
- Nr1d1 (nuclear receptor subfamily 1, group D, member 1)
- Pbx1 (pre B cell leukemia homeobox 1)
- Pclo (piccolo (presynaptic cytomatrix protein))
- Per1 (period circadian clock 1)
- Per2 (period circadian clock 2)
- Per3 (period circadian clock 3)
- Phf1 (PHD finger protein 1)
- Phf12 (PHD finger protein 12)
- Rora (RAR-related orphan receptor alpha)
- Runx1 (runt related transcription factor 1)
- Runx3 (runt related transcription factor 3)
- Six3 (sine oculis-related homeobox 3)
- Smad3 (SMAD family member 3)
- Smad4 (SMAD family member 4)
- Stat1 (signal transducer and activator of transcription 1)
- Stk36 (serine/threonine kinase 36)
- Suz12 (SUZ12 polycomb repressive complex 2 subunit)
- Tcf7l2 (transcription factor 7 like 2, T cell specific, HMG box)
- Thap7 (THAP domain containing 7)
- Trappc2 (trafficking protein particle complex 2)
- Trp73 (transformation related protein 73)
- Usp11 (ubiquitin specific peptidase 11)
- Wiz (widely-interspaced zinc finger motifs)
- Zbtb16 (zinc finger and BTB domain containing 16)
- Zbtb7a (zinc finger and BTB domain containing 7a)
- Zfp568 (zinc finger protein 568)
- Zfp644 (zinc finger protein 644)
